Organism: Homo sapiens
Source: ChEA3 tissue library, prostate
Content: genes co-expressed with the factor in samples of this tissue

Co-expressed genes (300):
EFCAB14, RSBN1, EFCAB7, PAFAH2, SPAG17, TMEM167B, TRMT13, PDIK1L, DNAJC16, RP11-767N6.2, RPS15AP10, TSSK3, CCDC17, SPATA1, GFI1, RP11-244H3.4, ZFP69, TLCD4-RWDD3, PPM1J, PLA2G5, KCNA3, FPGT, RP5-1052I5.2, ATG4C, RP11-58A11.2,
SYT6, DRAM2, CPLANE2, ZMYM6, ZNF691, KYAT3, RSPO1, ZMYND12, RP11-490K7.4, STXBP3, AMIGO1, ARMH1, STX12, PLPPR4, FAAHP1, PNRC2, ZFP69B, BMP8A, RP4-635E18.9, DCDC2B, ELOCP19, SMIM1, MASP2, MTF2, FRRS1,
CIROZ, AKR7L, OMA1, CD101, DYNLT4, CFAP276, FAM167B, RP4-740C4.5, TFAP2E, ANKRD13C-DT, ADORA3, TNNI3K, ANO7L1, RBP7, FAM229A, NPPA, TEX38, RWDD3, EXTL1, ZSWIM5, SVBP, RHCE, RP11-486B10.4, TRIT1, SLC22A15,
ST6GALNAC3, KCNA2, TAL1, GPR61, CYB561D1, RP11-345P4.6, PTPN22, FTH1P1, ATXN7L2, GTF2B, ZNF683, COL24A1, DIRAS3, TEKT2, RAVER2, CCDC163, PARS2, OSCP1, ST3GAL3, SLC30A2, FPGT-TNNI3K, CD58, AKR7A3, SNIP1, MYCL,
C1QTNF12, CDC42, CALML6, ZSCAN20, GIPC2, PITHD1, ST7L, MMEL1, UBXN10, SYDE2, TRIM62, S100PBP, MDS2, LURAP1, ANKRD13C, BEST4, DIO1, TMIGD3, XKR8, SLC35E2A, IL23R, SYF2, ERMAP, GPX7, CZIB,
SYPL2, RAB42, OXCT2, MACO1, SLC45A1, CEPT1, RBMXL1, KIF17, EVA1B, CORT, WNT4, SLC5A9, SIKE1, SLC1A7, FAM110D, ANKRD65, DENND2D, C1orf162, RP5-864K19.6, TAFA3, FOXO6, HMGCL, DISP3, ERICH3, MCOLN2,
PPIEL, CFAP57, DMBX1, EPHX4, BCL2L15, HCRTR1, YIPF1, CSMD2, S1PR1, LCK, GPATCH3, IFNLR1, BEND5, AGMAT, PIGV, LZIC, SH3GLB1, GMEB1, TNFRSF8, CYP4Z1, SLC71A1, SEPTIN14, HP1BP3, ZFYVE9, CASP9,
HES5, CLCC1, ZMYM4, EPS15, VTCN1, PUM1, CTBS, PYHIN1, MIER1, MKNK1, FUCA1, SLC25A34, RHBDL2, GJA9, UBL4B, CD2, AMY2B, PLA2G2D, TBX15, RP11-201O14.1, AP4B1, TP73, GJA4, FOXJ3, BMP8B,
LEPROT, PRDM16, PERM1, WDR47, RLF, KTI12, MTMR9LP, AC008759.1, SLC2A3P2, CHD5, CAMTA1, FNDC5, C1orf174, EEIG2, PPCS, DDX11L9, TMEM50A, TEX46, GPR3, BTBD8, PHTF1, TRIM45, SHISAL2A, DNAI4, LRRC40,
CPLX4, TAS1R3, KANK4, TESK2, ZBTB48, NAP1L4P1, ZMYM1, RPS15AP6, OTUD3, ABCA4, ZNF436, GBP5, TMA16P2, CNKSR1, TSEN15P2, MOB3C, GDAP2, NECAP2, RP1-134O19.3, HENMT1, ZBTB40, CELA2A, LEPR, LDLRAP1, CCDC28B,
EXO5, AK5, GABRD, MTF1, CCDC24, RP11-275F13.3, NFYC, CTRC, ZRANB2, C1orf216, ZNF697, AGO4, CELA2B, IL12RB2, PKN2, UBE2FP3, TRNAU1AP, C1orf50, CYP2J2, MTFR1L, LLNLF-173C4.2, CIMAP3, TTC22, HSD3BP5, CENPS-CORT,
DDX20, SLC66A1, TMEM35B, RP4-730K3.3, WRAP73, BDKRB1, DNAI3, NDE1P2, ANGPTL7, TRAPPC3, RP11-5P18.1, RP11-465B22.3, IGSF21, ZBTB17, RP11-570L14.1, SCNN1D, RP11-182I10.2, IAPP, AGL, RP4-633I8.3, GRIK3, PGAM1P11, RP11-182I10.1, LAPTM5, RP3-476K8.4

Transcription factor: GPBP1L1 (GC-rich promoter binding protein 1 like 1)
